TMEM223 (Homo sapiens): relations recorded in curated interaction databases

TMEM223 interacts with ACKR2 (BioGRID) [PMID 33961781]; ADGRE5 (IntAct/BioGRID) [PMID 28514442, 33961781]; AMIGO1 (BioGRID) [PMID 33961781]; ATAD3A (IntAct) [PMID 22453275]; ATP12A (IntAct/BioGRID) [PMID 28514442, 33961781]; ATP1A3 (BioGRID) [PMID 33961781]; ATP7B (IntAct/BioGRID) [PMID 28514442, 33961781]; BSCL2 (BioGRID) [PMID 33961781]; C3orf52 (IntAct/BioGRID) [PMID 28514442, 33961781]; CFTR (IntAct) [PMID 36012204]; CHRNA3 (IntAct/BioGRID) [PMID 28514442, 33961781]; CHRNA4 (BioGRID) [PMID 33961781]; CLPP (BioGRID) [PMID 32628020]; CMC1 (IntAct) [PMID 23260140]; COA3 (IntAct) [PMID 23260140]; COX14 (IntAct) [PMID 23260140]; CRELD1 (BioGRID) [PMID 33961781]; CTH (IntAct/BioGRID) [PMID 28514442, 33961781]; DDX39A (BioGRID) [PMID 32393512]; DUSP19 (BioGRID) [PMID 27432908]; ERGIC3 (IntAct/BioGRID) [PMID 26186194, 28514442, 33961781]; HLA-C (IntAct/BioGRID) [PMID 26186194, 28514442, 33961781]; HLA-DQA1 (BioGRID) [PMID 33961781]; HLA-DRA (BioGRID) [PMID 33961781]; HTR3B (BioGRID) [PMID 33961781].
TMEM223 interacts with HTR3C (IntAct/BioGRID) [PMID 26186194, 28514442]; IPPK (IntAct/BioGRID) [PMID 28514442, 33961781]; KCNA2 (BioGRID) [PMID 33961781]; KCNA5 (IntAct/BioGRID) [PMID 28514442, 33961781]; KCNK1 (BioGRID) [PMID 33961781]; KCNK18 (BioGRID) [PMID 33961781]; KLHL22 (IntAct/BioGRID) [PMID 28514442, 33961781]; LPAR1 (IntAct/BioGRID) [PMID 28514442]; LRRTM1 (IntAct/BioGRID) [PMID 28514442]; MME (IntAct/BioGRID) [PMID 28514442, 33961781]; MRPL40 (IntAct) [PMID 23260140]; MRPL46 (IntAct) [PMID 23260140]; MRPL48 (IntAct) [PMID 23260140]; MT-CO1 (IntAct) [PMID 23260140]; MTHFR (IntAct/BioGRID) [PMID 28514442, 33961781]; NAGA (BioGRID) [PMID 33961781]; PCDH10 (BioGRID) [PMID 33961781]; PCDHA4 (IntAct/BioGRID) [PMID 28514442, 33961781]; PCDHA8 (BioGRID) [PMID 33961781]; PCDHAC2 (IntAct/BioGRID) [PMID 28514442, 33961781]; PCDHGA9 (BioGRID) [PMID 33961781]; PDCD1 (IntAct/BioGRID) [PMID 28514442]; PLEKHA4 (BioGRID) [PMID 31091453]; PTPRD (IntAct/BioGRID) [PMID 28514442]; RBM27 (IntAct/BioGRID) [PMID 28514442].
TMEM223 interacts with RBP4 (BioGRID) [PMID 33961781]; RDH13 (IntAct) [PMID 23260140]; SDCBP (IntAct/BioGRID) [PMID 28514442]; SLC25A5 (IntAct) [PMID 23260140]; SLC25A6 (IntAct) [PMID 23260140]; SLC39A5 (IntAct/BioGRID) [PMID 28514442, 33961781]; SLC7A1 (IntAct/BioGRID) [PMID 28514442, 33961781]; SMIM20 (IntAct) [PMID 23260140]; SURF1 (IntAct) [PMID 23260140]; TIMM21 (IntAct) [PMID 23260140]; TLR10 (BioGRID) [PMID 33961781]; TMEM258 (BioGRID) [PMID 33961781]; TMEM259 (BioGRID) [PMID 33961781]; TNFRSF10B (IntAct/BioGRID) [PMID 28514442, 33961781]; TOR1AIP2 (IntAct/BioGRID) [PMID 28514442, 33961781]; TRDN (IntAct/BioGRID) [PMID 28514442, 33961781]; TSPAN15 (BioGRID) [PMID 33961781]; TTYH1 (BioGRID) [PMID 33961781]; UBC (BioGRID) [PMID 28190767]; UPK1A (IntAct/BioGRID) [PMID 28514442]; YIPF3 (IntAct/BioGRID) [PMID 28514442].